# intracellular transport

Organism: Candida parapsilosis CDC317
Source: Gene Ontology annotations
Aspect: biological process
Evidence codes: IEA electronic annotation

The directed movement of substances within a cell.

Genes annotated directly (3):
- CPAR2_104100 (uncharacterized protein): acts upstream of or within, IEA
- CPAR2_304300 (nucleoporin): acts upstream of or within, IEA
- YRB1 (Ran GTPase-binding protein): acts upstream of or within, IEA

Further genes annotated to more specific terms (114):
- APE2 (metallo-aminopeptidase)
- APL2 (Apl2p)
- APL4 (Apl4p)
- APL5 (Apl5p)
- APM1 (Apm1p)
- APM4 (Apm4p)
- APS3 (Aps3p)
- BUD7 (exomer complex subunit)
- CHC1 (clathrin heavy chain)
- CPAR2_100600 (uncharacterized protein)
- CPAR2_100630 (ESCRT-II subunit protein)
- CPAR2_100660 (uncharacterized protein)
- CPAR2_101560 (uncharacterized protein)
- CPAR2_105900 (t-SNARE syntaxin)
- CPAR2_106230 (karyopherin beta)
- CPAR2_107390 (uncharacterized protein)
- CPAR2_107420 (uncharacterized protein)
- CPAR2_109700 (retromer subunit)
- CPAR2_201100 (uncharacterized protein)
- CPAR2_202380 (uncharacterized protein)
- CPAR2_203120 (uncharacterized protein)
- CPAR2_204760 (uncharacterized protein)
- CPAR2_206740 (uncharacterized protein)
- CPAR2_208280 (importin-alpha export receptor)
- CPAR2_208730 (uncharacterized protein)
- CPAR2_210900 (uncharacterized protein)
- CPAR2_211540 (uncharacterized protein)
- CPAR2_212100 (Zn(2+) transporter)
- CPAR2_212290 (uncharacterized protein)
- CPAR2_212950 (uncharacterized protein)
- CPAR2_213910 (linker nucleoporin)
- CPAR2_302670 (karyopherin alpha)
- CPAR2_302920 (uncharacterized protein)
- CPAR2_303340 (uncharacterized protein)
- CPAR2_303960 (E2 ubiquitin-conjugating protein)
- CPAR2_400430 (clathrin light chain)
- CPAR2_400550 (clathrin light chain)
- CPAR2_402850 (uncharacterized protein)
- CPAR2_403530 (uncharacterized protein)
- CPAR2_403790 (FG-nucleoporin)
- CPAR2_404400 (RNA-binding protein)
- CPAR2_404650 (FG-nucleoporin)
- CPAR2_500220 (uncharacterized protein)
- CPAR2_500240 (nucleocytoplasmic transporter)
- CPAR2_501080 (uncharacterized protein)
- CPAR2_501200 (sorting nexin 1)
- CPAR2_503180 (coatomer subunit alpha)
- CPAR2_603580 (uncharacterized protein)
- CPAR2_700320 (uncharacterized protein)
- CPAR2_702120 (uncharacterized protein)
- CPAR2_702580 (uncharacterized protein)
- CPAR2_802900 (uncharacterized protein)
- CPAR2_803070 (Arf family guanine nucleotide exchange factor)
- CPAR2_805310 (uncharacterized protein)
- CPAR2_805830 (uncharacterized protein)
- CPAR2_806800 (coiled-coil-helix-coiled-coil-helix domain-containing protein)
- CPAR2_808530 (translocon subunit)
- CPAR2_808780 (uncharacterized protein)
- CRM1 (exportin)
- CTA1 (Cta1p)
- ELF1 (Elf1p)
- ENT3 (Ent3p)
- GCR3 (Gcr3p)
- GGA2 (phosphatidylinositol 4-phosphate-binding protein)
- GLE2 (RNA export factor)
- GSP1 (Ran GTPase)
- HSE1 (ESCRT-0 subunit protein)
- HUT1 (Hut1p)
- KIP2 (Kip2p)
- LKH1 (bifunctional aminopeptidase/epoxide hydrolase)
- MTM1 (Mtm1p)
- MTR10 (Mtr10p)
- NMD5 (Nmd5p)
- NUP188 (Nup188p)
- NUP49 (FG-nucleoporin)
- NUP84 (Nup84p)
- PEP1 (type I sorting receptor)
- PEP12 (SNAP receptor)
- PEP8 (retromer subunit)
- PEX7 (Pex7p)
- PGA63 (Pga63p)
- RSP5 (NEDD4 family E3 ubiquitin-protein ligase)
- SAR1 (Arf family GTPase)
- SEC15 (Rab GTPase-binding exocyst subunit)
- SEC21 (coatomer subunit gamma)
- SEC23 (GTPase-activating protein)
- SEC24 (COPII subunit)
- SEC26 (coatomer subunit beta)
- SEC27 (coatomer subunit beta')
- SEC34 (Golgi transport complex subunit)
- SMP2 (phosphatidate phosphatase)
- SNF7 (ESCRT-III subunit protein)
- SRP101 (Signal recognition particle receptor subunit alpha)
- SSO2 (syntaxin)
- TIP20 (Tip20p)
- TLG2 (Tlg2p)
- TOM20 (Tom20p)
- TOM22 (Tom22p)
- TUB1 (alpha-tubulin)
- TUB2 (beta-1 tubulin)
- USO1 (Uso1p)
- VPS16 (tethering complex subunit)
- VPS17 (retromer subunit)
- VPS2 (ESCRT-III subunit protein)
- VPS20 (ESCRT-III subunit protein)
- VPS22 (ESCRT-II subunit protein)
- VPS24 (ESCRT-III subunit protein)
- VPS27 (ESCRT-0 subunit protein)
- VPS28 (ESCRT-I subunit protein)
- VPS35 (retromer subunit)
- VPS36 (ESCRT-II subunit protein)
- VPS4 (AAA family ATPase)
- VPS41 (Vps41p)
- VTI1 (v-SNARE protein)

Identifier: GO:0046907
Parent terms: is a transport; is a cellular localization; is a establishment of localization in cell
Child terms with annotated genes: mitochondrial transport (2); intracellular protein transport (78); endoplasmic reticulum to Golgi vesicle-mediated transport (9); vacuolar transport (23); nuclear migration (3); endosomal transport (16); cytosolic transport (5); cytoskeleton-dependent intracellular transport (2); peroxisomal transport (1); cytosol to endoplasmic reticulum transport (2); nuclear transport (22)
